Organism: Homo sapiens
Source: ChEA3 tissue library, upper GI
Content: genes co-expressed with the factor in samples of this tissue

Co-expressed genes (300):
OFD1P2Y, IGHV3OR16-15, XKRYP4, XKRYP5, SLC9B1P1, TRIM60P13, TRIM64B, ZNF736P4Y, OR5AC2, RP11-511P7.4, ZNF736P6Y, AL672296.1, RP11-241K18.2, RP11-2L13.1, MTND4P11, NEK2P2, GS1-69O6.1, RP11-440D17.6, RP11-183E9.2, RP11-188P8.3, RP6-43L17.2, RP11-643A5.1, MIX23P5, TRAV22, RP11-429P7.1,
EIF4E1B, RP11-90P16.1, GLOD5, CTD-2611O12.6, RP11-671E7.1, AC104651.3, SOCS5P3, RP3-469D22.1, OR2AG1, COX6CP7, OR10P1, RP11-91P24.1, PPIAP30, OR6C74, CRH, UBTFL5, RP11-434I12.5, RP11-326L17.1, EIF1P6, DYNLT3P2, CENPUP1, RP11-19P22.2, MTCO3P42, RP11-9M16.3, RP11-744O11.2,
OR5AK2, SST, RBM22P1, OR5B3, RP11-12D5.5, RPSAP72, OR2H1, ANKRD34A, GPR42, TRIM80P, AC007618.3, RPS3AP39, RP13-213K19.1, RPF2P1, GAGE2E, XXBAC-BPG111L9.11, VN1R42P, KRT223P, AC138744.2, RP11-244N20.7, ANKRD1, KCNJ2, FOXR1, CTD-2299E8.1, SLC13A5,
APOOL, SLC9B1P3, RP11-334E6.2, ARID3A, OSBPL6, TMC5, RP11-704M14.2, RP5-994D16.11, ME2, NR6A1, RP3-395C13.1, BOLA2P1, RP11-114H24.4, CIDEA, PCDHGA10, WIPF3, CEACAMP5, RPL23A, RPS26P43, SPATA4, CTB-1144G6.5, RP11-123C21.3, BNIP3P19, NANOS2, RP11-306K13.1,
SLC30A7, PLEKHA3, SINHCAFP3, OR7E116P, PPARA, AAK1, OR7E111P, MIXL1, RP11-350O14.18, RP11-46I8.1, NOG, BAP1, SLITRK2, TRO, SLC2A4, MTCO3P39, RP11-701H24.9, MRPS16P3, RP11-12A20.12, OCSTAMP, SIX3, NTNG1, PTEN, RP11-736G13.2, OR5M11,
UBE2W, HS3ST1, RDH11, GTF2IP13, SHOX, RBMX, RPL6P27, RP11-162D9.1, PRCP, TPH1, NF1P1, RNF152, TRIM41, NDUFS7, NOP58, TEX14, UGT2B11, OR9Q1, RIC8B, AC004386.4, POTEA, CSKMT, NKX3-1, RP11-108A14.2, CCAR1,
TNFSF13B, FADS3, UBAP2, ZBTB20, SLC60A2P1, SCAND3, GRIN2A, GMFB, RABGGTB, RP11-154D6.2, BLTP3A, TTC19, GNL3, TMEM107, AC002310.10, ADCY9, RP11-386G11.11, ADAM17, KLHL30, NABP1, RBMS2P1, RP11-93O17.2, RP11-617J18.1, ZNF70, GATA2,
EIF4A2, NOP56, SLC3A1, RP11-1134I14.4, EEF1A1P5, PRRG3, RP11-179A10.2, RAB12, PCNX2, SULT1A1, AC008592.3, DKC1, ZNF426, MAFF, RPL21, SYT14, CLEC2A, OR52B6, RP11-229P13.2, ZNF268, SNHG32, FNDC3CP, GFOD1, TTC39C, KLF4P1,
ARHGEF26, WBP1, ZNF26, SIAE, PLD5, RP11-217O12.1, DDX39B, MMD2, HMGB1P36, BTBD7P1, TRABD2A, FTLP8, ARHGEF37, MTCO3P22, CDIN1, CTC1, HES7, UBAP2L, CDC5L, AC006509.7, TULP4, GIGYF1, ADH6, DPP9, HEPACAM,
ZNF75A, PPM1N, RPSAP48, GSTM3, ZNF414, SPPL2B, TMEM106B, EYA1, MYOG, RIN2, RANBP1, ATXN3L, RP11-1113L8.6, MAEA, BIRC3, BICC1, RIT1, TAF1D, KLHL11, MIA2, MSR1, AC005351.1, RP11-354K4.1, GPM6A, LCMT2,
OR9S24P, SLITRK4, COX7C, POC1B-GALNT4, USP8, GCNT4, PIN1P1, NOP53, ZNF280B, FAM107A, OOSP1P2, RACK1, FSD2, ZC3HAV1, SCIN, RP11-673D15.8, AGTR1, RP11-322E11.1, FARSBP1, RP11-51L5.7, NPM1P14, HMGN1P14, CNOT6L, VMP1, TAAR8,
KLF13, RBMY2NP, S100A4, SCYL3, AC007390.4, ZP1, RP11-487E1.2, MAST4, CADPS, ZNF688, RP11-368M16.5, PPIAP27, RPL35P6, MTND4P7, RIC3, MACC1, MTO1, RPL17, SLX4IP, PLCE1, OR7E161P, COX5AP2, MIMS1, RP11-439I14.1, RP11-378I6.2

Transcription factor: KLF15 (KLF transcription factor 15)
